RPR104632
Homo sapiens, Probes & Drugs

Targets (7):
- GRIN1 (glutamate ionotropic receptor NMDA type subunit 1): biochemical pActivity 8.1
- GRIN3B (glutamate ionotropic receptor NMDA type subunit 3B): biochemical pActivity 8.1
- GRIN2D (glutamate ionotropic receptor NMDA type subunit 2D): biochemical pActivity 8.1
- GRIN2C (glutamate ionotropic receptor NMDA type subunit 2C): biochemical pActivity 8.1
- GRIN2B (glutamate ionotropic receptor NMDA type subunit 2B): biochemical pActivity 8.1
- GRIN3A (glutamate ionotropic receptor NMDA type subunit 3A): biochemical pActivity 8.1
- GRIN2A (glutamate ionotropic receptor NMDA type subunit 2A): biochemical pActivity 8.1
